Organism: Homo sapiens
Source: Human Phenotype Ontology gene annotations (part 2 of 6)

Genes with this phenotype in their diseases, continued:
- CNOT2: intellectual developmental disorder with nasal speech, dysmorphic facies, and variable skeletal anomalies (OMIM:618608)
- CNOT3: intellectual developmental disorder with speech delay, autism, and dysmorphic facies (OMIM:618672)
- COCH: autosomal dominant nonsyndromic hearing loss 9 (OMIM:601369)
- COG4: microcephalic osteodysplastic dysplasia, Saul-Wilson type (OMIM:618150)
- COL10A1: Schmid metaphyseal chondrodysplasia (OMIM:156500)
- COL11A1: Marshall syndrome (OMIM:154780); Stickler syndrome type 2 (OMIM:604841); hearing loss, autosomal dominant 37 (OMIM:618533)
- COL11A2: fibrochondrogenesis 2 (OMIM:614524); autosomal dominant nonsyndromic hearing loss 13 (OMIM:601868); otospondylomegaepiphyseal dysplasia, autosomal dominant (OMIM:184840)
- COL12A1: Bethlem myopathy 2 (OMIM:616471); Ullrich congenital muscular dystrophy 2 (OMIM:616470)
- COL17A1: epithelial recurrent erosion dystrophy (OMIM:122400)
- COL18A1: primary angle-closure glaucoma (OMIM:618880)
- COL1A1 (collagen type I alpha 1 chain): osteogenesis imperfecta type 3 (OMIM:259420); osteoporosis (OMIM:166710); Ehlers-Danlos syndrome, arthrochalasia type (OMIM:130060); 5 more
- COL1A2: Ehlers-Danlos syndrome, arthrochalasia type, 2 (OMIM:617821); osteogenesis imperfecta type 3 (OMIM:259420); osteoporosis (OMIM:166710); 3 more
- COL2A1: spondyloepiphyseal dysplasia Stanescu type (OMIM:616583); avascular necrosis of femoral head, primary, 1 (OMIM:608805); spondylometaphyseal dysplasia, 'corner fracture' type (OMIM:184255); 14 more
- COL3A1: autosomal dominant Ehlers-Danlos syndrome, vascular type (OMIM:130050)
- COL4A1: autosomal dominant familial hematuria-retinal arteriolar tortuosity-contractures syndrome (OMIM:611773); retinal arterial tortuosity (OMIM:180000); brain small vessel disease 1 with or without ocular anomalies (OMIM:175780); 1 more
- COL4A2: brain small vessel disease 2A, autosomal dominant (OMIM:614483)
- COL4A3: autosomal dominant Alport syndrome (OMIM:104200); Benign Familial Hematuria 2 (OMIM:620320)
- COL4A4: hematuria, benign familial, 1 (OMIM:141200)
- COL5A1: Multifocal Fibromuscular Dysplasia (OMIM:619329); Ehlers-Danlos syndrome, classic type, 1 (OMIM:130000)
- COL5A2: Ehlers-Danlos syndrome, classic type, 2 (OMIM:130010)
- COL6A1: Bethlem myopathy 1A (OMIM:158810); Ullrich congenital muscular dystrophy 1A (OMIM:254090)
- COL6A2: Bethlem myopathy 1B (OMIM:620725)
- COL6A3: Bethlem myopathy 1C (OMIM:620726)
- COL7A1: pretibial dystrophic epidermolysis bullosa (OMIM:131850); generalized dominant dystrophic epidermolysis bullosa (OMIM:131750); transient bullous dermolysis of the newborn (OMIM:131705); 3 more
- COL8A2 (collagen type VIII alpha 2 chain): posterior polymorphous corneal dystrophy 2 (OMIM:609140); corneal dystrophy, Fuchs endothelial, 1 (OMIM:136800)
- COL9A1: epiphyseal dysplasia, multiple, 6 (OMIM:614135)
- COL9A2: epiphyseal dysplasia, multiple, 2 (OMIM:600204)
- COL9A3: epiphyseal dysplasia, multiple, 3 (OMIM:600969)
- COMP: pseudoachondroplasia (OMIM:177170); multiple epiphyseal dysplasia type 1 (OMIM:132400); carpal tunnel syndrome 2 (OMIM:619161)
- COPA: autoimmune interstitial lung disease-arthritis syndrome (OMIM:616414)
- COPB2: osteoporosis, childhood- or juvenile-onset, with developmental delay (OMIM:619884)
- COQ2: multiple system atrophy (OMIM:146500)
- CORIN: preeclampsia/eclampsia 5 (OMIM:614595)
- CPA6 (carboxypeptidase A6): familial temporal lobe epilepsy 5 (OMIM:614417)
- CPLX1: Wolf-Hirschhorn syndrome (OMIM:194190)
- CPOX: hereditary coproporphyria (OMIM:121300)
- CPSF1 (cleavage and polyadenylation specific factor 1): myopia 27 (OMIM:618827)
- CPT1C: hereditary spastic paraplegia 73 (OMIM:616282)
- CPT2: Late-Onset Carnitine Palmitoyltransferase II Deficiency (OMIM:255110); encephalopathy, acute, infection-induced, susceptibility to, 4 (OMIM:614212)
- CR2: immunodeficiency, common variable, 2 (OMIM:240500)
- CRB1: pigmented paravenous retinochoroidal atrophy (OMIM:172870)
- CREB3L3: hypertriglyceridemia 2 (OMIM:619324)
- CREBBP: Menke-Hennekam syndrome 1 (OMIM:618332); Rubinstein-Taybi syndrome due to CREBBP mutations (OMIM:180849)
- CRELD1: atrioventricular septal defect, susceptibility to, 2 (OMIM:606217)
- CRNKL1: progressive microcephaly with simplified gyral pattern and cerebellar hypoplasia (OMIM:621436)
- CRX (cone-rod homeobox): retinitis pigmentosa (OMIM:268000); cone-rod dystrophy 2 (OMIM:120970)
- CRY1: delayed sleep phase syndrome (OMIM:614163)
- CRYAA: cataract 9 multiple types (OMIM:604219)
- CRYAB: dilated cardiomyopathy 1II (OMIM:615184); cataract 16 multiple types (OMIM:613763)
- CRYBA1: cataract 10 multiple types (OMIM:600881)
- CRYBA2: cataract 42 (OMIM:115900)
- CRYBA4: cataract 23 (OMIM:610425)
- CRYBB1: cataract 17 multiple types (OMIM:611544)
- CRYBB2: cataract 3 multiple types (OMIM:601547)
- CRYBB3: cataract 22 multiple types (OMIM:609741)
- CRYGB: cataract 39 multiple types (OMIM:615188)
- CRYGC: cataract 2, multiple types (OMIM:604307)
- CRYGD (crystallin gamma D): cataract 4 multiple types (OMIM:115700)
- CRYGS: cataract 20 multiple types (OMIM:116100)
- CRYM: autosomal dominant nonsyndromic hearing loss 40 (OMIM:616357)
- CSF1R: leukoencephalopathy, diffuse hereditary, with spheroids 1 (OMIM:221820)
- CSF3R: hereditary neutrophilia (OMIM:162830)
- CSNK1D (casein kinase 1 delta): advanced sleep phase syndrome 2 (OMIM:615224)
- CSNK2A1 (casein kinase 2 alpha 1): Okur-Chung neurodevelopmental syndrome (OMIM:617062)
- CSNK2B (casein kinase 2 beta): Poirier-Bienvenu neurodevelopmental syndrome (OMIM:618732)
- CSRP3: hypertrophic cardiomyopathy 12 (OMIM:612124); dilated cardiomyopathy 1M (OMIM:607482)
- CST3: ACys amyloidosis (OMIM:105150); autosomal dominant adult-onset leukodystrophy without amyloid angiopathy (OMIM:621214)
- CTBP1: Wolf-Hirschhorn syndrome (OMIM:194190); hypotonia, ataxia, developmental delay, and tooth enamel defect syndrome (OMIM:617915)
- CTCF: CTCF-related neurodevelopmental disorder (OMIM:615502)
- CTLA4: autoimmune lymphoproliferative syndrome due to CTLA4 haploinsufficiency (OMIM:616100)
- CTNNA1: patterned macular dystrophy 2 (OMIM:608970)
- CTNNA3: arrhythmogenic right ventricular dysplasia 13 (OMIM:615616)
- CTNNB1: severe intellectual disability-progressive spastic diplegia syndrome (OMIM:615075); colorectal cancer (OMIM:114500); exudative vitreoretinopathy 7 (OMIM:617572); 2 more
- CTNND1: blepharocheilodontic syndrome 2 (OMIM:617681)
- CTRC: hereditary chronic pancreatitis (OMIM:167800)
- CTSA: brain small vessel disease 6 with leukoencephalopathy (OMIM:621394)
- CTSB: keratolytic winter erythema (OMIM:148370)
- CUL3: pseudohypoaldosteronism type 2E (OMIM:614496); neurodevelopmental disorder with or without autism or seizures (OMIM:619239)
- CUX1: global developmental delay with or without impaired intellectual development (OMIM:618330)
- CUX2: developmental and epileptic encephalopathy, 67 (OMIM:618141)
- CXCR4 (C-X-C motif chemokine receptor 4): WHIM syndrome 1 (OMIM:193670)
- CYCS (cytochrome c, somatic): thrombocytopenia 4 (OMIM:612004)
- CYFIP2: developmental and epileptic encephalopathy, 65 (OMIM:618008)
- CYLD: Brooke-Spiegler syndrome (OMIM:605041); familial cylindromatosis (OMIM:132700); frontotemporal dementia and/or amyotrophic lateral sclerosis 8 (OMIM:619132); 1 more
- CYP11B1: glucocorticoid-remediable aldosteronism (OMIM:103900)
- CYP2A6: lung cancer (OMIM:211980); coumarin resistance (OMIM:122700)
- CYP2C9 (cytochrome P450 family 2 subfamily C member 9): coumarin resistance (OMIM:122700)
- CYP3A4: vitamin D-dependent rickets, type 3 (OMIM:619073)
- DAB1: spinocerebellar ataxia type 37 (OMIM:615945)
- DACT1: Townes-Brocks syndrome 2 (OMIM:617466)
- DAOA: schizophrenia (OMIM:181500)
- DCAF8: giant axonal neuropathy 2 (OMIM:610100)
- DCC: colorectal cancer (OMIM:114500); mirror movements 1 (OMIM:157600)
- DCHS1: mitral valve prolapse, myxomatous 2 (OMIM:607829)
- DCN: congenital stromal corneal dystrophy (OMIM:610048)
- DCTN1: neuronopathy, distal hereditary motor, type 7B (OMIM:607641); amyotrophic lateral sclerosis type 1 (OMIM:105400); Perry syndrome (OMIM:168605)
- DDB1: White-Kernohan syndrome (OMIM:619426)
- DDR2: warburg-cinotti syndrome (OMIM:618175)
- DDX41 (DEAD-box helicase 41): DDX41-related hematologic malignancy predisposition syndrome (OMIM:616871)
- DDX6: intellectual developmental disorder with impaired language and dysmorphic facies (OMIM:618653)
- DEAF1: intellectual disability, autosomal dominant 24 (OMIM:615828)
- DEPDC5: epilepsy, familial focal, with variable foci 1 (OMIM:604364)
- DES: myofibrillar myopathy 1 (OMIM:601419); neurogenic scapuloperoneal syndrome Kaeser type (OMIM:181400); dilated cardiomyopathy 1I (OMIM:604765)
- DGCR2: velocardiofacial syndrome (OMIM:192430)
- DGCR6: velocardiofacial syndrome (OMIM:192430)
- DGCR8: velocardiofacial syndrome (OMIM:192430)
- DHDDS: developmental delay and seizures with or without movement abnormalities (OMIM:617836)
- DHTKD1: Charcot-Marie-Tooth disease axonal type 2Q (OMIM:615025)
- DHX16: neuromuscular disease and ocular or auditory anomalies with or without seizures (OMIM:618733)
- DHX30: neurodevelopmental disorder with severe motor impairment and absent language (OMIM:617804)
- DHX37: 46,XY sex reversal 11 (OMIM:273250)
- DHX9: intellectual developmental disorder, autosomal dominant 75 (OMIM:620988)
- DIABLO: autosomal dominant nonsyndromic hearing loss 64 (OMIM:614152)
- DIAPH1: autosomal dominant nonsyndromic hearing loss 1 (OMIM:124900)
- DIAPH3: autosomal dominant auditory neuropathy 1 (OMIM:609129)
- DICER1: pleuropulmonary blastoma (OMIM:601200, 20/20); Multinodular Goiter 1 (OMIM:138800)
- DIO1: thyroid hormone metabolism, abnormal, 2 (OMIM:619855)
- DIP2B (DIP2 acetate--CoA ligase B (putative)): intellectual developmental disorder, FRA12A type (OMIM:136630)
- DISC2 (disrupted in schizophrenia 2): schizophrenia (OMIM:181500)
- DLC1: colorectal cancer (OMIM:114500)
- DLG4: intellectual developmental disorder 62 (OMIM:618793)
- DLL1: neurodevelopmental disorder with nonspecific brain abnormalities and with or without seizures (OMIM:618709)
- DLL4 (delta like canonical Notch ligand 4): Adams-Oliver syndrome 6 (OMIM:616589)
- DLST: pheochromocytoma/paraganglioma syndrome 7 (OMIM:618475)
- DLX3: tricho-dento-osseous syndrome (OMIM:190320); hypomaturation-hypoplastic amelogenesis imperfecta with taurodontism (OMIM:104510)
- DLX4: orofacial cleft 15 (OMIM:616788)
- DLX5: split hand-foot malformation 1 (OMIM:183600)
- DMPK: myotonic dystrophy type 1 (OMIM:160900)
- DMXL2: hearing loss, autosomal dominant 71 (OMIM:617605)
- DNA2: mitochondrial DNA deletion syndrome with progressive myopathy (OMIM:615156)
- DNAAF4: dyslexia (OMIM:127700)
- DNAJB11: polycystic kidney disease 6 with or without polycystic liver disease (OMIM:618061)
- DNAJB6: autosomal dominant limb-girdle muscular dystrophy type 1D (DNAJB6) (OMIM:603511)
- DNAJC5: ceroid lipofuscinosis, neuronal, 4 (Kufs type) (OMIM:162350)
- DNASE1: systemic lupus erythematosus (OMIM:152700)
- DNM1: developmental and epileptic encephalopathy, 31A (OMIM:616346)
- DNM1L: encephalopathy, lethal, due to defective mitochondrial peroxisomal fission 1 (OMIM:614388); optic atrophy 5 (OMIM:610708)
- DNM2: autosomal dominant centronuclear myopathy (OMIM:160150); Charcot-Marie-Tooth disease dominant intermediate B (OMIM:606482)
- DNMT1: autosomal dominant cerebellar ataxia, deafness and narcolepsy (OMIM:604121); hereditary sensory neuropathy-deafness-dementia syndrome (OMIM:614116)
- DNMT3A: Tatton-Brown-Rahman overgrowth syndrome (OMIM:615879); Heyn-Sproul-Jackson syndrome (OMIM:618724); acute myeloid leukemia (OMIM:601626)
- DOT1L: Nil-Deshwar neurodevelopmental syndrome (OMIM:621265)
- DPF2: Coffin-Siris syndrome 7 (OMIM:618027)
- DPH5: neurodevelopmental disorder with short stature, prominent forehead, and feeding difficulties (OMIM:620070)
- DPP6: ventricular fibrillation, paroxysmal familial, 2 (OMIM:612956); intellectual developmental disorder, autosomal dominant 33 (OMIM:616311)
- DPYSL5: Ritscher-Schinzel syndrome 4 (OMIM:619435)
- DRD3: tremor, hereditary essential, 1 (OMIM:190300); schizophrenia (OMIM:181500)
- DRD4: attention deficit-hyperactivity disorder (OMIM:143465)
- DRD5: Benign Essential Blepharospasm (OMIM:606798); attention deficit-hyperactivity disorder (OMIM:143465)
- DSC2: arrhythmogenic right ventricular dysplasia 11 (OMIM:610476)
- DSG1: palmoplantar keratoderma i, striate, focal, or diffuse (OMIM:148700)
- DSG2: arrhythmogenic right ventricular dysplasia 10 (OMIM:610193)
- DSP: keratosis palmoplantaris striata 2 (OMIM:612908); cardiomyopathy, dilated, with wooly hair, keratoderma, and tooth agenesis (OMIM:615821); arrhythmogenic right ventricular dysplasia 8 (OMIM:607450)
- DSPP: deafness, autosomal dominant 39, with dentinogenesis imperfecta 1 (OMIM:605594); dentinogenesis imperfecta type 3 (OMIM:125500); dentin dysplasia type II (OMIM:125420); 1 more
- DSTYK: congenital anomalies of kidney and urinary tract 1 (OMIM:610805)
- DTNA: left ventricular noncompaction 1 (OMIM:604169); myopathy with myalgia, increased serum creatine kinase, and with or without episodic rhabdomyolysis 2 (OMIM:620971)
- DUSP6: hypogonadotropic hypogonadism 19 with or without anosmia (OMIM:615269)
- DVL1: autosomal dominant Robinow syndrome 1 (OMIM:180700); autosomal dominant Robinow syndrome 2 (OMIM:616331, 20/20)
- DVL3: autosomal dominant Robinow syndrome 3 (OMIM:616894)
- DYNC1H1: cortical dysplasia, complex, with other brain malformations 13 (OMIM:614563); Charcot-Marie-Tooth disease axonal type 2O (OMIM:614228); autosomal dominant childhood-onset proximal spinal muscular atrophy without contractures (OMIM:158600)
- DYRK1A: DYRK1A-related intellectual disability syndrome (OMIM:614104)
- DYRK1B: abdominal obesity-metabolic syndrome 3 (OMIM:615812)
- DZIP1 (DAZ interacting zinc finger protein 1): Myxomatous Mitral Valve Prolapse 3 (OMIM:610840)
- EBF3: hypotonia, ataxia, and delayed development syndrome (OMIM:617330)
- ECE1: Hirschsprung disease, cardiac defects, and autonomic dysfunction (OMIM:613870)
- EDAR: ectodermal dysplasia 10A, hypohidrotic/hair/nail type, autosomal dominant (OMIM:129490)
- EDARADD: ectodermal dysplasia 10A, hypohidrotic/hair/nail type, autosomal dominant (OMIM:129490); ectodermal dysplasia 11A, hypohidrotic/hair/tooth type, autosomal dominant (OMIM:614940)
- EDN1: question mark ears, isolated (OMIM:612798)
- EDN3: Waardenburg syndrome type 4B (OMIM:613265); Hirschsprung disease, susceptibility to, 4 (OMIM:613712)
- EDNRA: mandibulofacial dysostosis with alopecia (OMIM:616367); migraine (OMIM:157300)
- EDNRB: Hirschsprung disease, susceptibility to, 2 (OMIM:600155); Waardenburg syndrome type 4A (OMIM:277580)
- EED: Cohen-Gibson syndrome (OMIM:617561)
- EEF1A2 (eukaryotic translation elongation factor 1 alpha 2): developmental and epileptic encephalopathy, 33 (OMIM:616409); autosomal dominant intellectual developmental disorder 38 (OMIM:616393)
- EEF2: spinocerebellar ataxia type 26 (OMIM:609306)
- EFEMP1: Doyne honeycomb retinal dystrophy (OMIM:126600); Glaucoma 1, Open Angle, H (OMIM:611276)
- EFHC1: juvenile absence epilepsy 1 (OMIM:607631); juvenile myoclonic epilepsy (OMIM:254770)
- EFTUD2: mandibulofacial dysostosis-microcephaly syndrome (OMIM:610536)
- EGFR: lung cancer (OMIM:211980)
- EGLN1: erythrocytosis, familial, 3 (OMIM:609820)
- EGR2: Charcot-Marie-Tooth disease type 1D (OMIM:607678); Charcot-Marie-Tooth disease type 3 (OMIM:145900); Charcot-Marie-Tooth disease type 4E (OMIM:605253)
- EHHADH (enoyl-CoA hydratase and 3-hydroxyacyl CoA dehydrogenase): Fanconi renotubular syndrome 3 (OMIM:615605)
- EHMT1: Kleefstra syndrome 1 (OMIM:610253)
- EIF2AK1: leukoencephalopathy, motor delay, spasticity, and dysarthria syndrome (OMIM:618878)
- EIF2AK2 (eukaryotic translation initiation factor 2 alpha kinase 2): dystonia 33 (OMIM:619687); leukoencephalopathy, developmental delay, and episodic neurologic regression syndrome (OMIM:618877)
- EIF4A2 (eukaryotic translation initiation factor 4A2): neurodevelopmental disorder with hypotonia and speech delay, with or without seizures (OMIM:620455)
- EIF4G1: Parkinson disease 18, autosomal dominant, susceptibility to (OMIM:614251)
- EIF5A: Faundes-Banka syndrome (OMIM:619376)
- ELANE: cyclic neutropenia (OMIM:162800); severe congenital neutropenia 1 (OMIM:202700)
- ELMOD3: autosomal dominant nonsyndromic deafness 81 (OMIM:619500)
- ELN: supravalvular aortic stenosis (OMIM:185500); cutis laxa, autosomal dominant 1 (OMIM:123700); Williams-Beuren syndrome (OMIM:194050)
- ELOVL1: ichthyotic keratoderma, spasticity, hypomyelination, and dysmorphic facial features (OMIM:618527)
- ELOVL4 (ELOVL fatty acid elongase 4): Stargardt disease 3 (OMIM:600110); spinocerebellar ataxia type 34 (OMIM:133190)
- ELOVL5: spinocerebellar ataxia type 38 (OMIM:615957)
- ELP1: medulloblastoma (OMIM:155255)
- ELP4: aniridia 2 (OMIM:617141)
- EMILIN1: neuronopathy, distal hereditary motor, autosomal dominant 10 (OMIM:620080)
- ENAM (enamelin): amelogenesis imperfecta type 1B (OMIM:104500)
- ENG: telangiectasia, hereditary hemorrhagic, type 1 (OMIM:187300)
- ENPP1: type 2 diabetes mellitus (OMIM:125853); hypopigmentation-punctate palmoplantar keratoderma syndrome (OMIM:615522); inherited obesity (OMIM:601665)
- EP300: Menke-Hennekam Syndrome 2 (OMIM:618333); colorectal cancer (OMIM:114500); Rubinstein-Taybi syndrome due to CREBBP mutations (OMIM:180849); 1 more
- EPAS1: erythrocytosis, familial, 4 (OMIM:611783)
- EPB41: elliptocytosis 1 (OMIM:611804)
- EPB41L1: intellectual disability, autosomal dominant 11 (OMIM:614257)
- EPCAM: Lynch syndrome 8 (OMIM:613244)
- EPHA10: hearing loss, autosomal dominant 88 (OMIM:620283)
- EPHA2: cataract 6 multiple types (OMIM:116600)
- EPHB4: capillary malformation-arteriovenous malformation 2 (OMIM:618196); lymphatic malformation 7 (OMIM:617300)
- EPHX2: hypercholesterolemia, familial, 1 (OMIM:143890)
- EPO (erythropoietin): erythrocytosis, familial, 5 (OMIM:617907)
- EPOR: primary familial polycythemia due to EPO receptor mutation (OMIM:133100)
- EPS8L3: hypotrichosis 5 (OMIM:612841)
- ERBB2: glioma susceptibility 1 (OMIM:137800); ovarian cancer (OMIM:167000); lung cancer (OMIM:211980)
- ERBB3 (erb-b2 receptor tyrosine kinase 3): Familial Erythroleukemia (OMIM:133180)
- ERBB4: amyotrophic lateral sclerosis type 19 (OMIM:615515)
- ERCC6: premature ovarian failure 11 (OMIM:616946); lung cancer (OMIM:211980)
- ERF: craniosynostosis 4 (OMIM:600775); Chitayat syndrome (OMIM:617180)
- ERG: lymphatic malformation 14 (OMIM:620602)
- ERLIN2: spastic paraplegia 18a, autosomal dominant (OMIM:620512)
- ERMARD: periventricular nodular heterotopia 6 (OMIM:615544)
- ESPN: autosomal dominant nonsyndromic deafness 91 (OMIM:621556, 4/4)
- ESR1: hereditary breast carcinoma (OMIM:114480); migraine (OMIM:157300)
- ESR2: ovarian dysgenesis 8 (OMIM:618187)
- ESS2: velocardiofacial syndrome (OMIM:192430)
- ETV6: thrombocytopenia 5 (OMIM:616216); acute myeloid leukemia (OMIM:601626)
- EVC: acrofacial dysostosis, Weyers type (OMIM:193530)
- EVC2: acrofacial dysostosis, Weyers type (OMIM:193530)
- EXT1: exostoses, multiple, type 1 (OMIM:133700)
- EXT2: exostoses, multiple, type 2 (OMIM:133701)
- EYA1 (EYA transcriptional coactivator and phosphatase 1): branchiootic syndrome 1 (OMIM:602588); Otofaciocervical Syndrome 1 (OMIM:166780); branchiootorenal syndrome 1 (OMIM:113650)
- EYA4: autosomal dominant nonsyndromic hearing loss 10 (OMIM:601316); dilated cardiomyopathy 1J (OMIM:605362)
- EZH2: Weaver syndrome (OMIM:277590)
- F11: congenital factor XI deficiency (OMIM:612416)
- F12: hereditary angioedema type 3 (OMIM:610618)
- F13A1: thrombophilia due to thrombin defect (OMIM:188050)
- F2: thrombophilia due to thrombin defect (OMIM:188050); Habitual Abortions (OMIM:614390)
- F5: thrombophilia due to activated protein C resistance (OMIM:188055); Habitual Abortions (OMIM:614389)
- FAM111A: autosomal dominant Kenny-Caffey syndrome (OMIM:127000); osteocraniostenosis (OMIM:602361)
- FAM111B: hereditary sclerosing poikiloderma with tendon and pulmonary involvement (OMIM:615704)
- FAR1: spastic paraparesis-cataracts-speech delay syndrome (OMIM:619338)
- FAS: autoimmune lymphoproliferative syndrome type 1 (OMIM:601859)
- FASLG: lung cancer (OMIM:211980); autoimmune lymphoproliferative syndrome type 1 (OMIM:601859)
- FAT2 (FAT atypical cadherin 2): spinocerebellar ataxia 45 (OMIM:617769)
- FBLN5: macular degeneration, age-related, 3 (OMIM:608895); cutis laxa, autosomal dominant 2 (OMIM:614434); Charcot-Marie-Tooth disease, demyelinating, IIA 1H (OMIM:619764)
- FBN1: Acromicric dysplasia (OMIM:102370); MASS Syndrome (OMIM:604308); Marfan syndrome (OMIM:154700); 5 more
- FBN2: macular degeneration, early-onset (OMIM:616118); congenital contractural arachnodactyly (OMIM:121050)
- FBP2: leukodystrophy, childhood-onset, remitting (OMIM:619864)
- FBXO11: intellectual developmental disorder with dysmorphic facies and behavioral abnormalities (OMIM:618089)
- FBXO28: developmental and epileptic encephalopathy 100 (OMIM:619777)
- FBXO38: neuronopathy, distal hereditary motor, type 2D (OMIM:615575)
- FBXW11: neurodevelopmental, jaw, eye, and digital syndrome (OMIM:618914)
- FBXW7: developmental delay, hypotonia, and impaired language (OMIM:620012)
- FCGR2A: systemic lupus erythematosus (OMIM:152700)
- FCGR2B: systemic lupus erythematosus (OMIM:152700)
- FDPS: porokeratosis 9, multiple types (OMIM:616631)
- FEM1B (fem-1 homolog B): neurodevelopmental disorder with behavioral, ear, and skeletal abnormalities (OMIM:621263)
- FGA: familial dysfibrinogenemia (OMIM:616004); familial visceral amyloidosis (OMIM:105200)
- FGB: familial dysfibrinogenemia (OMIM:616004)
- FGF10: aplasia of lacrimal and salivary glands (OMIM:180920); lacrimoauriculodentodigital syndrome 3 (OMIM:620193)
- FGF12: developmental and epileptic encephalopathy, 47 (OMIM:617166)
- FGF14: spinocerebellar ataxia 27B (OMIM:620174); spinocerebellar ataxia 27A (OMIM:193003)
- FGF17: hypogonadotropic hypogonadism 20 with or without anosmia (OMIM:615270)
- FGF23: autosomal dominant hypophosphatemic rickets (OMIM:193100)
- FGF8: hypogonadotropic hypogonadism 6 with or without anosmia (OMIM:612702)
- FGF9: multiple synostoses syndrome 3 (OMIM:612961)
- FGFR1: Trigonocephaly 1 (OMIM:190440); osteoglophonic dysplasia (OMIM:166250); hypogonadotropic hypogonadism 2 with or without anosmia (OMIM:147950); 3 more
- FGFR2: Antley-Bixler syndrome without genital anomalies or disordered steroidogenesis (OMIM:207410); Crouzon syndrome (OMIM:123500); bent bone dysplasia syndrome 1 (OMIM:614592); 6 more
- FGFR3 (fibroblast growth factor receptor 3): hypochondroplasia (OMIM:146000); severe achondroplasia-developmental delay-acanthosis nigricans syndrome (OMIM:616482); urinary bladder cancer (OMIM:109800); 8 more
- FGFRL1: Wolf-Hirschhorn syndrome (OMIM:194190)
- FGG: familial dysfibrinogenemia (OMIM:616004)
- FH: hereditary leiomyomatosis and renal cell cancer (OMIM:150800)
- FHOD3: cardiomyopathy, familial hypertrophic, 28 (OMIM:619402)
- FIG4: amyotrophic lateral sclerosis type 11 (OMIM:612577)
- FLCN: familial spontaneous pneumothorax (OMIM:173600); colorectal cancer (OMIM:114500); Birt-Hogg-Dube syndrome 1 (OMIM:135150)
- FLG: atopic dermatitis 2 (OMIM:605803); autosomal dominant ichthyosis vulgaris (OMIM:146700)
- FLI1: bleeding disorder, platelet-type, 21 (OMIM:617443)
- FLNB: atelosteogenesis type III (OMIM:108721); atelosteogenesis type I (OMIM:108720); Larsen syndrome (OMIM:150250); 1 more
- FLNC: hypertrophic cardiomyopathy 26 (OMIM:617047); distal myopathy with posterior leg and anterior hand involvement (OMIM:614065); myofibrillar myopathy 5 (OMIM:609524)
- FLRT3: hypogonadotropic hypogonadism 21 with or without anosmia (OMIM:615271)
- FLT3: acute myeloid leukemia (OMIM:601626)
- FLT4: lymphatic malformation 1 (OMIM:153100); congenital heart defects, multiple types, 7 (OMIM:618780); capillary infantile hemangioma (OMIM:602089)
- FN1: spondylometaphyseal dysplasia, 'corner fracture' type (OMIM:184255); glomerulopathy with fibronectin deposits 2 (OMIM:601894)
- FOSL2: aplasia cutis-enamel dysplasia syndrome (OMIM:620789)
- FOXC1: Axenfeld-Rieger syndrome type 3 (OMIM:602482); anterior segment dysgenesis 3 (OMIM:601631)
- FOXC2: lymphedema-distichiasis syndrome (OMIM:153400)
- FOXD3: vitiligo (OMIM:607836)
- FOXE1: Thyroid Cancer, Nonmedullary, 4 (OMIM:616534)
- FOXE3: aortic aneurysm, familial thoracic 11, susceptibility to (OMIM:617349)
- FOXF1: alveolar capillary dysplasia with misalignment of pulmonary veins (OMIM:265380)
- FOXG1: FOXG1 disorder (OMIM:613454)
- FOXI3: craniofacial microsomia 2 (OMIM:620444)
- FOXJ1: ciliary dyskinesia, primary, 43 (OMIM:618699)
- FOXL1: otosclerosis 11 (OMIM:620576)
- FOXL2: premature ovarian failure 3 (OMIM:608996); blepharophimosis, ptosis, and epicanthus inversus syndrome (OMIM:110100)
- FOXN1 (forkhead box N1): T-cell lymphopenia, infantile, with or without nail dystrophy, autosomal dominant (OMIM:618806)
- FOXP1: intellectual disability-severe speech delay-mild dysmorphism syndrome (OMIM:613670)
- FOXP2: childhood apraxia of speech (OMIM:602081)
- FREM1: trigonocephaly 2 (OMIM:614485)
- FRG1 (FSHD region gene 1): facioscapulohumeral muscular dystrophy 1 (OMIM:158900)
- FRMD5: neurodevelopmental disorder with eye movement abnormalities and ataxia (OMIM:620094)
- FRYL: Pan-Chung-Bellen syndrome (OMIM:621049)
- FSCN2 (fascin actin-bundling protein 2, retinal): retinitis pigmentosa 30 (OMIM:607921)
- FSHR: ovarian hyperstimulation syndrome (OMIM:608115)
- FTH1: neurodegeneration with brain iron accumulation 9 (OMIM:620669); hemochromatosis type 5 (OMIM:615517)
- FTL: hereditary hyperferritinemia with congenital cataracts (OMIM:600886); neuroferritinopathy (OMIM:606159); L-ferritin deficiency (OMIM:615604)
- FUS: amyotrophic lateral sclerosis type 6 (OMIM:608030); tremor, hereditary essential, 4 (OMIM:614782)
- FUZ: neural tube defects, susceptibility to (OMIM:182940)
- FXYD2: renal hypomagnesemia 2 (OMIM:154020)
- FZD2: autosomal dominant omodysplasia (OMIM:164745)
- FZD4: exudative vitreoretinopathy 1 (OMIM:133780)
- FZD5: microphthalmia/coloboma 11 (OMIM:620731)
- FZR1: developmental and epileptic encephalopathy 109 (OMIM:620145)
- GABBR2: neurodevelopmental disorder with poor language and loss of hand skills (OMIM:617903); developmental and epileptic encephalopathy, 59 (OMIM:617904)
- GABRA1: developmental and epileptic encephalopathy, 19 (OMIM:615744)
- GABRA2: developmental and epileptic encephalopathy, 78 (OMIM:618557)
- GABRA5 (gamma-aminobutyric acid type A receptor subunit alpha5): developmental and epileptic encephalopathy, 79 (OMIM:618559)
- GABRB1: developmental and epileptic encephalopathy, 45 (OMIM:617153)
- GABRB2: developmental and epileptic encephalopathy 92 (OMIM:617829)
- GABRB3 (gamma-aminobutyric acid type A receptor subunit beta3): developmental and epileptic encephalopathy, 43 (OMIM:617113); epilepsy, childhood absence, susceptibility to, 5 (OMIM:612269)
- GABRD: epilepsy, idiopathic generalized, susceptibility to, 10 (OMIM:613060)
- GABRG2: developmental and epileptic encephalopathy, 74 (OMIM:618396); febrile seizures, familial, 8 (OMIM:607681)
- GAL: familial temporal lobe epilepsy 8 (OMIM:616461)
- GANAB: polycystic kidney disease 3 with or without polycystic liver disease (OMIM:600666)
- GARS1: Charcot-Marie-Tooth disease type 2D (OMIM:601472); neuronopathy, distal hereditary motor, type 5A (OMIM:600794); spinal muscular atrophy, infantile, James type (OMIM:619042)
- GATA2: monocytopenia with susceptibility to infections (OMIM:614172); deafness-lymphedema-leukemia syndrome (OMIM:614038); acute myeloid leukemia (OMIM:601626)
- GATA3: hypoparathyroidism-deafness-renal disease syndrome (OMIM:146255)
- GATA4: tetralogy of fallot (OMIM:187500); ventricular septal defect 1 (OMIM:614429); atrioventricular septal defect 4 (OMIM:614430); 2 more
- GATA5: congenital heart defects, multiple types, 5 (OMIM:617912)
- GATA6: heart defects, congenital, and other congenital anomalies (OMIM:600001); tetralogy of fallot (OMIM:187500); atrioventricular septal defect 5 (OMIM:614474); 1 more
- GATAD2B: severe intellectual disability-poor language-strabismus-grimacing face-long fingers syndrome (OMIM:615074)
- GATM: Fanconi renotubular syndrome 1 (OMIM:134600)
- GBA1: Lewy body dementia (OMIM:127750); late-onset Parkinson disease (OMIM:168600)
- GBF1 (golgi brefeldin A resistant guanine nucleotide exchange factor 1): Charcot-Marie-Tooth Disease, axonal, type 2GG (OMIM:606483)
- GCH1: dystonia 5 (OMIM:128230)
- GCK: type 2 diabetes mellitus (OMIM:125853); maturity-onset diabetes of the young type 2 (OMIM:125851); hyperinsulinemic hypoglycemia, familial, 3 (OMIM:602485)
- GCM2: hyperparathyroidism 4 (OMIM:617343)
- GDAP1: Charcot-Marie-Tooth disease axonal type 2K (OMIM:607831)
- GDF1: congenital heart defects, multiple types, 6 (OMIM:613854)
- GDF11: vertebral hypersegmentation and orofacial anomalies (OMIM:619122)
- GDF15: Hyperemesis Gravidarum (OMIM:620730)
- GDF2: telangiectasia, hereditary hemorrhagic, type 5 (OMIM:615506)
- GDF3: microphthalmia, isolated, with coloboma 6 (OMIM:613703); Klippel-Feil syndrome 3, autosomal dominant (OMIM:613702); isolated microphthalmia 7 (OMIM:613704)
- GDF5: symphalangism, proximal, 1B (OMIM:615298); brachydactyly type A2 (OMIM:112600); brachydactyly type C (OMIM:113100); 2 more

Phenotype: Autosomal dominant inheritance
A mode of inheritance that is observed for traits related to a gene encoded on one of the autosomes (i.e., the human chromosomes 1-22) in which a trait manifests in heterozygotes. In the context of medical genetics, an autosomal dominant disorder is caused when a single copy of the mutant allele is present. Males and females are affected equally, and can both transmit the disorder with a risk of 50% for each child of inheriting the mutant allele.
Identifier: HP:0000006
Synonyms: Autosomal dominant; monoallelic_autosomal
Parent terms: is a Mendelian inheritance
